GO term: IgG receptor activity
Species: Macaca mulatta
Database: Gene Ontology annotations
Description: Combining with an immunoglobulin of an IgG isotype via the Fc region, and transmitting the signal from one side of the membrane to the other to initiate a change in cell activity.
Identifier: GO:0019770
Parent terms: is a immunoglobulin receptor activity
Child terms with annotated genes: high-affinity IgG receptor activity (1)
Aspect: molecular function
Evidence codes: IBA biological aspect of ancestor; IDA direct assay; IEA electronic annotation

Genes annotated directly (3):
- FCGR1A (Fc gamma receptor Ia): enables, IEA; IBA
- FCGR2A (Fc gamma receptor IIa): enables, IBA
- FCGR3 (Fc gamma receptor III): enables, IDA PMID:33208458; IEA; IBA
